venous blood vessel development
Homo sapiens, Harmonizome dataset GO Biological Process Annotations 2023

The progression of the venous blood vessel over time from its initial formation to the mature structure. Venous blood vessels carry blood back to the heart after the capillary bed. (Gene Ontology, GO_0060841)

Link: http://amigo.geneontology.org/amigo/term/GO_0060841
Set type: biological process
Association: gene-biological process associations from curated gene annotations
Measurement: association by literature curation

Genes (8):
ACVR2B ACVRL1 APLNR BMPR2 CCBE1 ENG FOXF1 PROX1
